Phenotype: maintenance of lens transparency
Species: Danio rerio
Database: ZFIN single-gene phenotypes, by affected structure or process
Description: A homeostatic process in which the lens is maintained in a highly refractive, transparent state to allow for optimal focusing of light on the retina.
Identifier: GO:0036438
Synonyms: maintenance of ocular lens transparency; preservation of lens transparency
Parent terms: is a tissue homeostasis
Aspect: biological process

Genes whose perturbation gives this phenotype (2):
- hsf4 (heat shock transcription factor 4): (disrupted) hsf4<hzu5/hzu5> ZDB-PUB-191202-4
- pgrmc1 (progesterone receptor membrane component 1): (disrupted) s1020tEt; s1984tTg + MO1-pgrmc1 ZDB-PUB-210420-4
